Highly expressed in Nasal polyp epithelial cell
Homo sapiens, miEAA, Cellular miRNAome Highly expressed mature

microRNAs (11):
hsa-let-7a-5p hsa-let-7f-5p hsa-miR-181a-5p hsa-miR-182-5p hsa-miR-205-5p hsa-miR-21-5p hsa-miR-22-3p hsa-miR-26a-5p hsa-miR-27a-3p hsa-miR-30a-5p hsa-miR-92b-3p
